Disease: achromatopsia 7
Species: Xenopus laevis
Database: Alliance of Genome Resources disease annotations
Description: An achromatopsia that has material basis in homozygous or compound heterozygous mutation in the ATF6 gene on chromosome 1q23.
Identifier: DOID:0110009
Synonyms: ACHM7; ATF6-related condition; ATF6-RELATED DISORDERS
Parent terms: is a autosomal recessive disease; is a achromatopsia
Evidence codes: IEA electronic annotation

Associated genes (2):
- atf6.L (activating transcription factor 6 L homeolog): implicated via orthology, IEA based on ATF6 (Hsa)
- atf6.S (activating transcription factor 6 S homeolog): implicated via orthology, IEA based on ATF6 (Hsa)
